Organism: Rattus norvegicus
Source: miEAA, GO Annotations indirect mature

microRNAs (6):
rno-miR-455-5p, rno-miR-125a-5p, rno-miR-125a-3p, rno-miR-290, rno-miR-150-5p, rno-miR-342-3p

microRNA set: triglyceride homeostasis (GO:0070328)
